submucosa of dorsal pelvic urethra of male
Mus musculus, Alliance of Genome Resources curated wild-type expression

The submucosa of dorsal pelvic urethra of male (TS:25-TS:28) is the mesenchymal layer located below the muscularis mucosa of pelvic urethra, between the muscularis mucosa and muscle layer of pelvic urethra, comprised of mesenchymal/fibroblastic cells. Marked by Foxf1a mRNA at E17. Can be distinguished from the lamina propria of pelvic urethra as it does not express Snai1 mRNA at E17.

Identifier: EMAPA:32293
Parent terms: part of mesenchymal layer of dorsal pelvic urethra of male; part of submucosa of pelvic urethra of male
Aspect: anatomical structure

Genes expressed here (33):
- Wnt16 (WNT family member 16): (TS25, RNA in situ)
- Snai2 (snail family zinc finger 2): (TS25, RNA in situ); (TS25, RNA in situ) PMID:21905163
- Rspo4 (R-spondin 4): (TS28, RNA in situ); (TS25, RNA in situ)
- Rspo2 (R-spondin 2): (TS25, RNA in situ)
- Wnt5b (WNT family member 5B): (TS25, RNA in situ); (TS28, RNA in situ)
- Wt1 (WT1 transcription factor): (TS25, RNA in situ) PMID:21905163; (TS25, RNA in situ)
- Wnt5a (WNT family member 5A): (TS25, RNA in situ); (TS28, RNA in situ)
- Rnf187 (ring finger protein 187): (TS25, RNA in situ) PMID:21905163; (TS25, RNA in situ)
- Twist2 (twist basic helix-loop-helix transcription factor 2): (TS25, RNA in situ) PMID:21905163; (TS25, RNA in situ)
- Wnt11 (WNT family member 11): (TS25, RNA in situ)
- Dnmt3a (DNA methyltransferase 3A): (TS25, RNA in situ) PMID:21905163; (TS25, RNA in situ); 3 more
- Srd5a2 (steroid 5 alpha-reductase 2): (TS25, RNA in situ); (TS25, RNA in situ) PMID:21905163
- Wnt2b (wingless-type MMTV integration siteWNT): (TS25, RNA in situ)
- Lef1 (lymphoid enhancer binding factor 1): (TS28, RNA in situ)
- Twist1 (twist basic helix-loop-helix transcription factor 1): (TS25, RNA in situ) PMID:21905163; (TS25, RNA in situ)
- Ror1 (receptor tyrosine kinase-like orphan receptor 1): (TS25, RNA in situ) PMID:21905163
- Frzb (frizzled-related protein): (TS25, RNA in situ) PMID:21905163; (TS25, RNA in situ)
- Wnt3a (WNT family member 3A): (TS25, RNA in situ)
- Ilf3 (interleukin enhancer binding factor 3): (TS25, RNA in situ) PMID:21905163; (TS25, RNA in situ)
- Wnt9a (WNT family member 9A): (TS25, RNA in situ)
- Ddr2 (discoidin domain receptor family, member 2): (TS25, RNA in situ); (TS25, RNA in situ) PMID:21905163
- Dnmt1 (DNA methyltransferase 1): (TS26, RNA in situ)
- Fzd7 (frizzled class receptor 7): (TS25, RNA in situ)
- Etv1 (ets variant 1): (TS25, RNA in situ) PMID:21905163; (TS25, RNA in situ)
- Dnmt3b (DNA methyltransferase 3B): (TS28, RNA in situ); (TS26, RNA in situ)
- Rspo1 (R-spondin 1): (TS25, RNA in situ)
- Snai1 (snail family zinc finger 1): (TS25, RNA in situ)
- Gata2 (GATA binding protein 2): (TS25, RNA in situ) PMID:21905163; (TS25, RNA in situ)
- Foxf1 (forkhead box F1): (TS25, RNA in situ) PMID:21905163; (TS25, RNA in situ)
- Zeb2 (zinc finger E-box binding homeobox 2): (TS25, RNA in situ)
- Kdm1a (lysine (K)-specific demethylase 1A): (TS27, RNA in situ); (TS28, RNA in situ); 1 more
- Adgre1 (adhesion G protein-coupled receptor E1): (TS25, RNA in situ); (TS25, RNA in situ) PMID:21905163
- Pelo (pelota mRNA surveillance and ribosome rescue factor): (TS25, RNA in situ) PMID:21905163; (TS25, RNA in situ)
